# congenital nonspherocytic hemolytic anemia 1

Organism: Saccharomyces cerevisiae S288C
Source: Alliance of Genome Resources disease annotations
Evidence codes: IEA electronic annotation

A congenital nonspherocytic hemolytic anemia that has material basis in mutation in the G6PD gene on chromosome Xq28, and is the most common genetic form of chronic and drug-, food-, or infection-induced hemolytic anemia.

Associated genes (1):
- ZWF1 (glucose-6-phosphate dehydrogenase): implicated via orthology, IEA based on G6PD (Hsa)

Identifier: DOID:0051003
Synonyms: CNSHA1; congenital nonspherocytic hemolytic anemia-1
Parent terms: is a X-linked monogenic disease; is a congenital nonspherocytic hemolytic anemia
